Set: TG(16:0/22:6(4Z,7Z,10Z,13Z,16Z,19Z)/20:3n6)
Species: Homo sapiens
Database: Harmonizome dataset HMDB Metabolites of Enzymes
Link: http://www.hmdb.ca/metabolites/HMDB44629
Set type: metabolite
Association: protein-metabolite associations by manual literature curation
Measurement: association by literature curation

Genes (34):
- CES1 (carboxylesterase 1)
- MTTP (microsomal triglyceride transfer protein)
- MOGAT2 (monoacylglycerol O-acyltransferase 2)
- APOC3 (apolipoprotein C3)
- MOGAT1 (monoacylglycerol O-acyltransferase 1)
- CD36 (CD36 molecule (CD36 blood group))
- LIPF (lipase F, gastric type)
- DGAT2 (diacylglycerol O-acyltransferase 2)
- PNLIP (pancreatic lipase)
- MOGAT3 (monoacylglycerol O-acyltransferase 3)
- PNPLA3 (patatin like domain 3, 1-acylglycerol-3-phosphate O-acyltransferase)
- CPT1A (carnitine palmitoyltransferase 1A)
- APOA5 (apolipoprotein A5)
- DGAT1 (diacylglycerol O-acyltransferase 1)
- SLC27A1 (solute carrier family 27 member 1)
- APOE (apolipoprotein E)
- LPL (lipoprotein lipase)
- LIPG (lipase G, endothelial type)
- P4HB (prolyl 4-hydroxylase subunit beta)
- PNLIPRP2 (pancreatic lipase related protein 2 (gene/pseudogene))
- LIPA (lipase A, lysosomal acid type)
- CPT1B (carnitine palmitoyltransferase 1B)
- APOA4 (apolipoprotein A4)
- PNPLA4 (patatin like domain 4, phospholipase and triacylglycerol lipase)
- MGLL (monoglyceride lipase)
- CETP (cholesteryl ester transfer protein)
- PLB1 (phospholipase B1)
- APOB (apolipoprotein B)
- LIPC (lipase C, hepatic type)
- PNLIPRP1 (pancreatic lipase related protein 1)
- CPT2 (carnitine palmitoyltransferase 2)
- CEL (carboxyl ester lipase)
- LIPE (lipase E, hormone sensitive type)
- APOA1 (apolipoprotein A1)
